Term: primary hypomagnesemia
Species: Homo sapiens
Database: DISEASES (Jensen lab), knowledge channel; confidence from 1 to 5
Description: A metal metabolism disorder characterized by very low serum magnesium levels often with secondary hypocalcemia with onset typically in the first months of life.
Identifier: DOID:0060879
Synonyms: familial hypomagnesemia with hypercalciuria and nephrocalcinosis; HOMG; magnesium deficiencies; magnesium deficiency; primary familial hypomagnesemia
Parent terms: is a nutritional deficiency disease; is a metal metabolism disorder

Genes annotated directly (1):
- TRPM6 (transient receptor potential cation channel subfamily M member 6): confidence 5, MedlinePlus
